GO term: natural killer cell inhibitory signaling pathway
Species: Bos taurus
Database: Gene Ontology annotations
Description: The series of molecular signals initiated by an extracellular ligand binding to a receptor on the surface of a natural killer cell capable of inhibiting an immune effector process contributing to an immune response.
Identifier: GO:0002769
Synonyms: natural killer cell inhibitory signalling pathway; NK cell inhibitory signaling pathway
Parent terms: is a immune response-inhibiting cell surface receptor signaling pathway
Aspect: biological process
Evidence codes: IBA biological aspect of ancestor

Genes annotated directly (1):
- CLEC12B (C-type lectin domain family 12 member B): involved in, IBA
